Organism: Homo sapiens
Source: Gene Ontology annotations
Aspect: biological process
Evidence codes: IEA electronic annotation

Genes annotated directly: involved in, IEA (7):
SYT4, AVPR1A, GABBR1, AVP, NTSR1, KMO, ADORA2A

Further genes annotated to more specific terms (3):
- RAB3GAP1 (RAB3 GTPase activating protein catalytic subunit 1)
- STXBP1 (syntaxin binding protein 1)
- DTNBP1 (dystrobrevin binding protein 1)

GO term: positive regulation of glutamate secretion
Any process that activates or increases the frequency, rate or extent of the controlled release of glutamate.
Identifier: GO:0014049
Synonyms: up regulation of glutamate secretion; up-regulation of glutamate secretion; upregulation of glutamate secretion
Parent terms: is a regulation of glutamate secretion; is a positive regulation of organic acid transport; is a positive regulation of amino acid transport; is a positive regulation of secretion by cell
Regulates: positively regulates glutamate secretion
Child terms with annotated genes: positive regulation of glutamate secretion, neurotransmission (4)
